Organism: Homo sapiens
Source: Enrichr library Reactome Pathways 2024
Set type: genes taking part in a curated pathway
Resource: https://reactome.org/download-data

Genes (44):
- AGO1 (argonaute RISC component 1)
- ABCG1 (ATP binding cassette subfamily G member 1)
- MOV10 (Mov10 RNA helicase)
- ABCG8 (ATP binding cassette subfamily G member 8)
- APOC2 (apolipoprotein C2)
- NCOR1 (nuclear receptor corepressor 1)
- NCOR2 (nuclear receptor corepressor 2)
- RXRA (retinoid X receptor alpha)
- EP300 (EP300 lysine acetyltransferase)
- HDAC3 (histone deacetylase 3)
- MIR33A (microRNA 33a)
- APOD (apolipoprotein D)
- GPS2 (G protein pathway suppressor 2)
- RXRB (retinoid X receptor beta)
- AGO3 (argonaute RISC catalytic component 3)
- MIR613 (microRNA 613)
- APOC4 (apolipoprotein C4)
- MIR26B (microRNA 26b)
- TNRC6B (trinucleotide repeat containing adaptor 6B)
- NCOA1 (nuclear receptor coactivator 1)
- EEPD1 (endonuclease/exonuclease/phosphatase family domain containing 1)
- TBL1X (transducin beta like 1 X-linked)
- KDM3A (lysine demethylase 3A)
- ABCA1 (ATP binding cassette subfamily A member 1)
- MIR26A2 (microRNA 26a-2)
- MIR144 (microRNA 144)
- TNRC6A (trinucleotide repeat containing adaptor 6A)
- APOC1 (apolipoprotein C1)
- KDM1B (lysine demethylase 1B)
- CETP (cholesteryl ester transfer protein)
- TNRC6C (trinucleotide repeat containing adaptor 6C)
- PLTP (phospholipid transfer protein)
- KDM1A (lysine demethylase 1A)
- NR1H3 (nuclear receptor subfamily 1 group H member 3)
- KDM4A (lysine demethylase 4A)
- TBL1XR1 (TBL1X/Y related 1)
- APOE (apolipoprotein E)
- AGO2 (argonaute RISC catalytic component 2)
- AGO4 (argonaute RISC component 4)
- MIR33B (microRNA 33b)
- ABCG5 (ATP binding cassette subfamily G member 5)
- ARL4C (ARF like GTPase 4C)
- MIR26A1 (microRNA 26a-1)
- NR1H2 (nuclear receptor subfamily 1 group H member 2)

Gene list: NR1H3 & NR1H2 Regulate Gene Expression Linked To Cholesterol Transport And Efflux
